# SPCL

Organism: Caenorhabditis elegans
Source: Alliance of Genome Resources curated wild-type expression

Male specific sensory /motor neuron, innervates spicule protractor muscle

Genes expressed here (11):
- cho-1 (High-affinity choline transporter 1): (Nematoda Life Stage, in situ reporter) PMID:26705699
- cysl-1 (Cysteine synthase 1): (Nematoda Life Stage, in situ reporter) PMID:22405203
- egl-2 (Potassium voltage-gated channel protein eag): (Nematoda Life Stage, expression assay) PMID:32240955
- gar-3 (Muscarinic acetylcholine receptor gar-3): (Nematoda Life Stage, in situ reporter) PMID:17287516
- rig-6 (Contactin rig-6): (Nematoda Life Stage, in situ reporter) PMID:23123963
- top-1 (DNA topoisomerase 1): (Nematoda Life Stage, in situ reporter) PMID:22452997
- unc-103 (Cyclic nucleotide-binding domain-containing protein;Potassium voltage-gated channel unc-103): (Nematoda Life Stage, in situ reporter) PMID:12684455
- unc-17 (Vesicular acetylcholine transporter unc-17): (Nematoda Life Stage, in situ reporter) PMID:11747813; (Nematoda Life Stage, in situ reporter) PMID:26705699
- unc-38 (Acetylcholine receptor subunit alpha-type unc-38): (Nematoda Life Stage, in situ reporter) PMID:21423722
- unc-63 (Acetylcholine receptor subunit alpha-type unc-63): (Nematoda Life Stage, in situ reporter) PMID:21423722
- unc-7 (Innexin;Innexin unc-7): (Nematoda Life Stage, in situ reporter) PMID:26156999

Identifier: WBbt:0004968
Parent terms: is a SPC
